Organism: Gallus gallus
Source: Gene Ontology annotations
Aspect: biological process
Evidence codes: IEA electronic annotation; ISS sequence or structural similarity

Genes annotated directly (3):
- FAM210A (family with sequence similarity 210 member A): involved in, IEA
- OMA1 (OMA1 zinc metallopeptidase): involved in, IEA
- OPA1 (OPA1, mitochondrial dynamin like GTPase): involved in, IEA; ISS

GO term: mitochondrial inner membrane fusion
The membrane organization process that joins two mitochondrial inner membranes to form a single membrane.
Identifier: GO:1990627
Synonyms: mitochondrion inner membrane fusion
Parent terms: is a inner mitochondrial membrane organization; part of mitochondrial fusion
